GO0055001 muscle cell development
Homo sapiens, miEAA, miRWalk GO mature

microRNAs (10):
- hsa-miR-137-3p
- hsa-miR-155-5p
- hsa-miR-23b-3p
- hsa-miR-320a-3p
- hsa-miR-320c
- hsa-miR-335-5p
- hsa-miR-484
- hsa-miR-500a-5p
- hsa-miR-769-3p
- hsa-miR-92a-3p
